Organism: Homo sapiens
Source: DisGeNET, curated associations
Class: Disease or Syndrome

Associated genes (4):
- ADCYAP1 (adenylate cyclase activating polypeptide 1): score 0.30; CTD; 1 papers
- EDN1 (endothelin 1): score 0.30; CTD; 1 papers
- NGF (nerve growth factor): score 0.30; CTD; 1 papers
- TRPA1 (transient receptor potential cation channel subfamily A member 1): score 0.30; CTD; 2 papers

Disease: Overactive Detrusor
UMLS: C0268849
